Curated Gene Ontology annotations of one organism
Evidence codes: ISS sequence or structural similarity

mitochondrial inner membrane (cellular component, GO:0005743)
- MT-ND4L (NADH-ubiquinone oxidoreductase chain 4L): located in, ISS

respiratory chain complex I (cellular component, GO:0045271)
- MT-ND4L: part of, ISS

NADH dehydrogenase (ubiquinone) activity (molecular function, GO:0008137)
- MT-ND4L: enables, ISS

Organism: Prolemur simus
